# PD241897

Organism: Homo sapiens
Source: Probes & Drugs

Targets (10):
- APAF1 (apoptotic peptidase activating factor 1): biochemical pActivity 5.16
- CASP3 (caspase 3): biochemical pActivity 5.54
- FBXO3 (F-box protein 3): biochemical pActivity 4.8
- GAA (alpha glucosidase): biochemical pActivity 4.6
- KMT2A (lysine methyltransferase 2A): biochemical pActivity 4.55
- MEN1 (menin 1): biochemical pActivity 4.55
- RAD51 (RAD51 recombinase): biochemical pActivity 5.67
- SENP6 (SUMO specific peptidase 6): biochemical pActivity 5.3
- SENP7 (SUMO specific peptidase 7): biochemical pActivity 5.03
- SENP8 (SUMO peptidase family member, NEDD8 specific): biochemical pActivity 4.88
